# protein localization to presynapse

Organism: Homo sapiens
Source: Harmonizome dataset GO Biological Process Annotations 2023
Set type: biological process
Association: gene-biological process associations from curated gene annotations
Measurement: association by literature curation

Genes (8):
DLG2 HSPB1 KIF5A KIF5B KIF5C MAP1A MAPK8IP3 RAB27B

Link: http://amigo.geneontology.org/amigo/term/GO_1905383
